MAP4K2 (mitogen-activated protein kinase kinase kinase kinase 2)
Homo sapiens, PTMsigDB

Category: kinase substrate sites from in vitro kinase-to-phosphosite screens

Substrates and sites (76):
- PA2G4 (proliferation-associated 2G4): T386
- RPS11 (ribosomal protein S11): T6
- CTNND1 (catenin delta 1): S230
- THRAP3 (thyroid hormone receptor associated protein 3): T230
- RPL19 (ribosomal protein L19): S122
- ANXA2 (annexin A2): T55
- SFPQ (splicing factor proline and glutamine rich): S283
- ENO1 (enolase 1): S272
- H1-10 (H1.10 linker histone): S2
- SFN (stratifin): T175
- INF2 (inverted formin 2): T1206
- HSPA8 (heat shock protein family A (Hsp70) member 8): S362
- EPRS1 (glutamyl-prolyl-tRNA synthetase 1): T745
- RPL35 (ribosomal protein L35): T59; T64
- NOP58 (NOP58 ribonucleoprotein): S434; T427; T435
- TJP1 (tight junction protein 1): T1087
- IMPDH2 (inosine monophosphate dehydrogenase 2): S508
- KRAS (KRas proto-oncogene, GTPase): T158
- RPS4X (ribosomal protein S4 X-linked): T184
- NOP14 (NOP14 nucleolar protein): S133
- HNRNPA1 (heterogeneous nuclear ribonucleoprotein A1): S158
- ENO3 (enolase 3): T19
- PPFIA1 (PPFI scaffold protein A1): T572
- ANXA1 (annexin A1): T136
- PPA1 (inorganic pyrophosphatase 1): T245; T246
- XRCC5 (X-ray repair cross complementing 5): T472
- EIF3G (eukaryotic translation initiation factor 3 subunit G): T190
- HSP90AB1 (heat shock protein 90 alpha family class B member 1): T637
- RPL26 (ribosomal protein L26): S12
- RPL30 (ribosomal protein L30): S107; T93
- RACGAP1 (Rac GTPase activating protein 1): T251; T260
- RPL3 (ribosomal protein L3): T189
- RPS20 (ribosomal protein S20): T6
- KHDRBS1 (KH RNA binding domain containing, signal transduction associated 1): S18
- SUB1 (SUB1 regulator of transcription): S104; S111
- MYH9 (myosin heavy chain 9): T1151
- PPP1R12A (protein phosphatase 1 regulatory subunit 12A): S844
- RPS17 (ribosomal protein S17): T102
- RASEF (RAS and EF-hand domain containing): T182
- RBM8A (RNA binding motif protein 8A): S24
- H1-2 (H1.2 linker histone, cluster member): S2; T4
- PKM (pyruvate kinase M1/2): T454; T80
- H7C0J3: T261
- LARS1 (leucyl-tRNA synthetase 1): T721
- RPS3 (ribosomal protein S3): T242
- MTA2 (metastasis associated 1 family member 2): S433
- RPS14 (ribosomal protein S14): T140
- CARS1 (cysteinyl-tRNA synthetase 1): S117
- CDV3 (CDV3 homolog): S8; T4
- EEF1D (eukaryotic translation elongation factor 1 delta): T73
- EIF2S3 (eukaryotic translation initiation factor 2 subunit gamma): T41
- RPS6 (ribosomal protein S6): S6; T10
- CAPZB (capping actin protein of muscle Z-line subunit beta): T186
- STIP1 (stress induced phosphoprotein 1): T145
- HNRNPUL1 (heterogeneous nuclear ribonucleoprotein U like 1): S398; T393
- TRMT10C (tRNA methyltransferase 10C, mitochondrial RNase P subunit): S80
- CSRP1 (cysteine and glycine rich protein 1): T79
- RPL18 (ribosomal protein L18): S130; T122
- HSPB1 (heat shock protein family B (small) member 1): T180
- ALDOA (aldolase, fructose-bisphosphate A): T119
- RPL4 (ribosomal protein L4): T266; T287
- SRRM2 (serine/arginine repetitive matrix 2): S1657
- HDGF (heparin binding growth factor): S83
- HNRNPU (heterogeneous nuclear ribonucleoprotein U): T563; T513
- H3-5 (H3.5 histone): T45
- RPS9 (ribosomal protein S9): S160
- PABPC1 (poly(A) binding protein cytoplasmic 1): T379
- TPI1 (triosephosphate isomerase 1): S21; T214; T28; T205; T71; T76; T173; T176; T178
- SART1 (spliceosome associated factor 1, recruiter of U4/U6.U5 tri-snRNP): T430
- MAP4K2 (mitogen-activated protein kinase kinase kinase kinase 2): S298; S365; S367; S328; T313; T326
- SET (SET nuclear proto-oncogene): S140; S141
- EIF5A (eukaryotic translation initiation factor 5A): S23; T17
- RPS3A (ribosomal protein S3A): S237
- DSP (desmoplakin): T61
- MYL6B (myosin light chain 6B): T101
- RPL8 (ribosomal protein L8): T143
